Disease: Glaucoma
Species: Homo sapiens
Database: DisGeNET, all sources
UMLS: C0017601
Class: Disease or Syndrome

Score 0.3 or more (13):
MYOC, LTBP2, CDKN2B, SLC4A4, PITX2, TGFB2, BDNF, CDKN2A, MYLK, TDRD7, SH3PXD2B, TNF, CPAMD8

Score 0.1 to 0.3 (311):
VEGFA, NTRK2, SNCG, BAX, CDKN1B, CNTF, NGF, TXN, BECN1, SQSTM1, ANXA3, BAD, BCL2, CCND2, ATF2, CYP1B1, EPO, EPOR, FOXC1, LOXL1, MAS1, NGFR, NTRK1, TXNIP, BEX3,
LGR4, ACE2, MAP1LC3A, NMNAT3, GJA1, LMX1B, CDKN2B-AS1, FBN1, NHS, TGFB1, SBF2, ELN, FAS, COL1A1, COL11A1, HLA-DRB1, PAX6, PEX19, TEK, TMCO1, ADAMTS10, PLEKHA7, AHR, ANGPT1, ATR,
COL2A1, FOXE3, GNAQ, LIMK1, OCRL, PEX13, PEX5, RBBP8, RPGR, TXNRD2, PRPF8, ARHGEF12, RIGI, SRBD1, NOD2, NLRP3, FMNL2, ABCA4, ACVR1, SLC25A4, ARL3, ARSB, ARVCF, BBS1, BBS2,
BUB1, BUB1B, CA4, CBS, CENPE, CLN3, CNGB1, CNGA1, COL3A1, COL4A1, COL5A1, COL5A2, COMT, COX7B, CREBBP, CRX, CRYAA, VCAN, DAG1, DHCR7, EP300, ETS1, MECOM, FKTN, KDSR,
GJB3, GP1BB, GSN, GSTM1, GTF2I, GUCA1B, HCCS, IDH3A, IDH3B, IDUA, IMPDH1, KIF11, MAK, KMT2A, NDP, NEK2, NF1, NRL, OPA1, PCNT, PDE6A, PDE6G, PDE6B, PEX1, PEX6,
PEX10, PEX12, PEX14, PIK3C2A, PIK3R1, PLOD1, PLXNA2, MASP1, PTCH1, PEX2, RAD21, RASA1, RBP3, PRPH2, RFC2, RGR, RHO, RLBP1, ROM1, RP9, RP1, RP2, RPE65, RPS19, RREB1,
RS1, SAG, SKIC2, TBX1, ZEB1, TIMP3, TUB, TULP1, HIRA, UFD1, USH2A, CLRN1, VHL, BEST1, CLIP2, WFS1, WT1, IFT88, SMC1A, NAA10, OFD1, PEX3, PTCH2, PEX11B, PROM1,
HERC2, BAZ1B, SMC3, PRPF4, PRPF3, BUB3, LARGE1, LRAT, TRIP13, RECQL4, PEX16, ADAMTS3, GTF2IRD1, SEC24C, SKIC3, CEP57, IFT140, RAPGEF5, DHX38, WASHC5, NR2E3, OPTN, TOPORS, STUB1, TRAIP,
RXYLT1, YAP1, MERTK, POMT1, EBP, PLK4, B4GAT1, PRDM5, CEP152, SNRNP200, ANKLE2, ARHGEF18, CRB1, ARL2BP, PRPF6, FSCN2, NIPBL, TMEM98, CNTNAP2, PRPF31, IFT172, PTPN22, TBL2, ELP4, PDE7B,
CCDC22, GMPPB, POMT2, SCAPER, IMPG2, YARS2, DERA, SUFU, NDUFB11, RBFOX1, TRIM44, AHI1, BCOR, SETD5, POMGNT1, PEX26, AGK, EXOC2, SPATA7, CPAP, KIZ, HDAC8, KLHL7, ANKH, BTNL2,
KIAA1549, ZSWIM6, SLC7A14, OVOL2, AFAP1, AGBL5, XYLT1, IFIH1, SEMA4A, GZF1, CCDC28B, FKRP, FAT4, SRD5A3, ZNF408, DHDDS, BICC1, PUS1, MFRP, ARL6, ATRIP, FAM161A, ANTXR1, POMK, ZNF469,
POMGNT2, CHRDL1, CDHR1, REEP6, ADAMTSL1, CHST14, DNAJC24, TTC8, CANT1, GJB4, TBC1D20, ZNF513, WDR36, HGSNAT, B3GLCT, RDH12, CCBE1, B3GALNT2, ESCO2, CFAP418, ADAMTS17, JMJD1C, THSD7A, CADM2, C14orf39,
FREM2, EYS, CERKL, PCARE, CISD2, PRSS56, CRPPA, PRCD, RNU4ATAC, LOXL1-AS1, MYOCOS

Score below 0.1, mostly text-mined (445):
GSTT1 IL6 MMP9 TP53 HCAR1 TBK1 ADCY10 MAGEE1 MAGEC3 HCA1 HCAR2 TLR4 ACTB APOE CA2 FN1 IL1A CAV1 CCN2 EDN1 EDNRB HSD11B1 IL1B MTHFR NOS3
SIX6 P2RX7 TYRP1 ANGPTL7 MMRN1 AMD1 AMD1P2 CAV2 NR3C1 GSTP1 HSPA4 MMP1 MMP3 NFE2L2 NFKB1 NPPA PIK3CA PIK3CB PIK3CD PIK3CG S100B SIX1 SPARC TGM2 TTR
WWTR1 HPGDS DBA2 ASB10 ATOH7 ABCA1 ADRB2 AKT1 APRT AQP4 BCHE RUNX1T1 FLVCR2 CDK9 CDKN1A CDR1 AKR1C4 CISH CLU CNR1 CP CYP2B6 EDNRA FOXO1 MTOR
GABPA HIF1A HSPA1A HSPA1B IGF1 IL2RA CXCL8 ISG20 MAP3K5 MFAP1 MGP P2RY6 MAPK3 MAPK8 PTEN PTGER2 PTGFR SFRP1 SLC1A3 SOD2 THBS1 CRISP2 VDR SIGMAR1 SPAG11B
VAV3 POSTN SIRT1 HEYL RNU1-1 IL17B IL20 MEG3 BIRC6 GAS5 SPZ1 SLCO6A1 PRSS55 GSTK1 MIR29B1 MIR29B2 MIR93 SPAG11A AAVS1 ABO ACHE ADCYAP1 AP2B1 AGER AGT
AGTR1 APLNR ALB ALDH1A1 ALPI ALPP AMT ANGPT2 ANXA5 APCS AQP1 AQP9 ARSD ASAH1 ALDH7A1 BAK1 BCL2L1 BGLAP BMP2 BMP4 BTC C3 C4BPA CA9 CA12
CACNA1C CACNA2D1 CAMP CAPG CASP3 CD40 CD47 CDSN CEBPB CEBPD CHM COL8A2 COX8A CREB1 CRMP1 CRYAB CRYBB2 CSF2 CSTA CUX1 CXADR CYBA CYBB CYP2J2 DBH
DBN1 DMXL1 COCH DOCK3 EDN2 ELAVL2 ELK3 EPHB1 EPHB6 ERG F9 FAAH PTK2B FANCF FOXC2 FLT4 FUT8 GDNF GLA GLC1B GLC1C GLC3B GNAS GSTM2 GSTM3
HBB HDAC1 HNF4A TLX2 HSPD1 HTR1A IAPP ICA1 IFNA1 IFNA13 IGFALS IL17A INPP5B ITGA4 ITGAM LAMA4 LAMC2 LCN2 LGALS9 LOX LPA LTBP3 SH2D1A SMAD3 SMAD4
MAOA MAPT CD46 MMP2 ABCC1 MT1A MT1B MT1E MT1F MT1G MT1H MT1JP MT1M MT1L MT1X MT-CYB MTHFD1 MTNR1A MYP2 NEFL NFATC3 NMB NOS2 NPHS1 NRF1
NTF3 OGN PBX1 PDGFRB PDK1 SERPINF1 SERPINA1 PLA2G4A PLG POLG PON1 PPARG MAPK9 MAPK10 PRNP PSD PTPN9 PTPN11 PTPRB RAN RELA RLN2 RNASE3 ROS1 SAA2
SALL1 CCL2 CXCL6 SELE SLC1A1 SLC6A2 SLCO2A1 SNCA SOD1 SPINK1 SPRR2A STAT3 SYT1 TAC3 TAP1 TAP2 PRDX2 TFAP2B TFRC TGFBR1 TGFBR3 TH CLDN5 TNFRSF1B TNNT3
HSP90B1 TRPC5 PHLDA2 TYR UTRN VAV2 VTN VWF XRCC1 USP9X CDC7 FZD4 HYAL3 SRPX NCK2 DENR AKR1C3 RIPK1 TNFSF14 DPM2 APLN ARHGEF7 MTMR2 SELENBP1 PKD2L1
DCLK1 XPR1 S1PR2 CD163 AIM2 ROCK2 GDF15 TBPL1 NRG2 PRDX6 MFN2 SLC23A2 HDAC6 ABCB6 DNM1L DHRS9 PRG4 FST ARFGEF1 FRS2 HPSE PDIA5 STIP1 KERA DDX20
PADI2 POU6F2 MGLL RIMS1 LPAR3 DAPK2 PART1 B3GAT3 OPTC FOXD3 IL22 FOXP3 ASCC1 TNFRSF12A HSD17B7 IL20RB TUG1 MARCHF1 GPRC5D DOK5 GPRC5C NSMCE3 LRRC8A ASAH2 DPYSL5
SLC12A9 RPGRIP1 PAK5 GJD2 AICDA MRTFB GPR158 GBA2 NGB NLRC4 IL22RA1 IL21 LGR6 ELOVL5 HPSE2 GPATCH3 ANAPC1 GORASP1 MARCKSL1 WNK1 CPLANE1 WNK2 CARD14 WLS TRPM3
COL18A1 MAP1LC3B MAGT1 IL38 LINGO1 PLXDC2 MVB12B GLCCI1 CYGB MRGPRX3 MRGPRX4 TAF8 BBS5 TMEM182 GPR151 PDIK1L PLB1 TMTC2 OXER1 GPHA2 ARID2 GPRC6A MRGPRX1 PTCHD3 MALAT1
MIR122 MIR141 MIR149 MIR182 MIR200A MIR204 MIR211 MIR215 MIR29A VN1R17P GPR166P GLC1I MIR483 MT1IP DNLZ CCR2 MIR760 MIR1298 LOC110599580 H3P40
